Organism: Homo sapiens
Source: BloodGen3 blood transcription modules
Method: co-expression across 16 blood transcriptome conditions

Genes (23):
- AMY1A (amylase alpha 1A)
- C18ORF21
- CCZ1 (CCZ1 vacuolar protein trafficking and biogenesis associated)
- CLIC4 (CLIC family member 4)
- DR1 (down-regulator of transcription 1)
- EXOSC3 (exosome component 3)
- GARS1 (glycyl-tRNA synthetase 1)
- ISY1 (ISY1 spliceosome associated protein)
- LOC646900
- LOC654121
- MAD2L1BP (MAD2L1 binding protein)
- MCM6 (minichromosome maintenance complex component 6)
- MED4 (mediator complex subunit 4)
- MRPL44 (mitochondrial ribosomal protein L44)
- MT1F (metallothionein 1F)
- PPA2 (inorganic pyrophosphatase 2)
- PPP2CB (protein phosphatase 2 catalytic subunit beta)
- RPL34 (ribosomal protein L34)
- RTCA (RNA 3'-terminal phosphate cyclase)
- SEC23B (SEC23 homolog B, COPII component)
- SNTB1 (syntrophin beta 1)
- TMED7 (transmembrane p24 trafficking protein 7)
- ZFAND6 (zinc finger AN1-type containing 6)

Module: M14.21
Module aggregate: A26
